Organism: Homo sapiens
Source: Enrichr library Tissue Protein Expression from ProteomicsDB
Set type: proteins with high abundance in a cell line or tissue by mass spectrometry
Resource: https://www.proteomicsdb.org/

Genes (301):
AANAT ACTR8 ADAM20 ADAMTSL3 ADGRA2 ADGRF4 ADGRL3 AGPAT4 AKAP6 ANKRD16 ARID4B ATAD2B ATP8B3 BACH2 BAZ2A BMP10 BOC C18orf32 C3AR1 CAVIN4 CCDC83 CCKAR CCN3 CCNE1 CD177
CD180 CD200 CD226 CD300A CD40 CD58 CD84 CD99L2 CDC27 CDKL2 CDKN1B CEND1 CENPF CENPH CEP135 CEP250 CEP72 CHD6 CISH CLDN11 CLEC1A CLEC5A CMTM4 CNTN4 CNTNAP4
COL2A1 CORO2B CPA4 CPXM1 CSAD CWC22 CXorf49 CYP1B1 CYP4X1 DCAF13 DUSP10 DUSP21 EBAG9 ECM2 EDNRA EEF1AKMT1 EEPD1 EFNB1 ELAPOR2 ENPP6 ENTPD2 FAM234A FAM234B FASTKD5 FBN2
FBXL21P FBXL7 FGF19 FKBP14 FLRT3 FMO1 FOXM1 FZD1 FZD7 G6PC3 GAP43 GAS6 GFRA1 GGT7 GJC3 GLCCI1 GLDN GLMP GNPTAB GOLGA1 GP1BB GP9 GPR107 GPR156 GPSM1
GRID2 GRK3 H4C7 HAO2 HEG1 HELZ HES6 HLA-H HMGN4 IGF1 IGFBP5 INPP5F IQCB1 ITGA10 ITGB8 JAG1 JAM2 JTB KCNJ3 KIAA1143 KIAA1671 KIRREL1 KLHL23 KLHL7 LCAT
LEPR LEPROT LHFPL3 LHFPL6 LIFR LILRA1 LILRB1 LRP1B LRRC25 LRRN4CL LTB MAP3K8 MAPDA MBOAT1 MDP1 MEGF9 MFSD1 MIER2 MMP3 MPZL2 MXRA8 MYO16 NAA11 NAGPA NALCN
NBL1 NECAB1 NGFR NINJ1 NKX3-1 NKX6-3 NLRP13 NOTCH2 NOTCH3 NPNT NR2C1 NT5M NTRK2 NTRK3 NYAP1 OR2L13 OR51F2 OTOA P2RY12 PARM1 PCDHGA6 PDE1A PDGFRA PEAR1 PENK
PF4 PKIG PLA2G15 PLA2R1 PLCD3 PLCD4 PLD2 PLSCR3 PLXNB1 PLXNC1 POFUT4 POU1F1 POU2F1 PPM1H PRMT2 PRRC2B PSEN1 PSMG4 PTPRU PTTG1IP RAB3IP RAC3 RALYL RAP1B RFESD
RND3 RUNDC1 SAT1 SBSPON SCARA5 SCN5A SELPLG SENP1 SERF1A SERINC1 SFRP2 SFT2D3 SHISA4 SIGLEC9 SLC12A9 SLC15A2 SLC16A2 SLC1A4 SLC22A3 SLC22A5 SLC24A3 SLC25A36 SLC26A2 SLC27A6 SLC28A2
SLC29A1 SLC2A13 SLC35A1 SLC38A1 SLC39A14 SLC47A1 SLC4A2 SLC5A6 SLC66A2 SLC7A2 SLC9B2 SLCO2A1 SMC5 SMOC1 SMOC2 SMPD1 SNED1 SNX25 SORCS2 SPPL2A SRGN SSTR2 STK25 STXBP6 SUSD5
SYT13 TAF4B TAS1R1 TASOR2 TBX21 TECPR1 THNSL2 THSD4 TLR2 TMEM106B TMEM108 TMEM179B TMEM184C TMEM202 TMEM63C TNFRSF14 TNKS TPBG TREML1 TRPM5 TSC22D2 TSPAN11 TSPAN18 TSPAN31 TTBK2
TTLL11 TUBE1 UBD UNC5A UNC5C VAMP2 VILL VMAC VN1R17P VPS13B VTI1A WDR41 WDR7 WNT10B YIF1B ZBTB41 ZFP82 ZNF232 ZNF383 ZNF428 ZNF501 ZNF541 ZNF583 ZNF749 ZNF99
ZSCAN20

Gene list: cerebral cortex
